Organism: Mus musculus
Source: Gene Ontology annotations
Aspect: biological process
Evidence codes: IEA electronic annotation; IGI genetic interaction; IMP mutant phenotype; ISO sequence orthology

Genes annotated directly (3):
- Fgf15 (fibroblast growth factor 15): acts upstream of or within, IGI with Malrd1 PMID:23747249 | involved in, IEA; ISO
- Malrd1 (MAM and LDL receptor class A domain containing 1): acts upstream of or within, IGI with Fgf15 PMID:23747249; IMP PMID:23747249
- Prox1 (prospero homeobox 1): involved in, IEA; ISO

GO term: negative regulation of bile acid biosynthetic process
Any process that stops, prevents, or reduces the frequency, rate or extent of the chemical reactions and pathways resulting in the formation of bile acids.
Identifier: GO:0070858
Synonyms: down regulation of bile acid biosynthetic process; down-regulation of bile acid biosynthetic process; downregulation of bile acid biosynthetic process; negative regulation of bile acid anabolism; negative regulation of bile acid biosynthesis; negative regulation of bile acid formation
Parent terms: is a negative regulation of steroid biosynthetic process; is a negative regulation of small molecule metabolic process; is a regulation of bile acid biosynthetic process
Regulates: negatively regulates bile acid biosynthetic process
